# Spinal Cord Injuries

Organism: Homo sapiens
Source: miEAA, HMDD precursor

microRNAs (36):
- hsa-let-7a-1
- hsa-let-7a-2
- hsa-let-7a-3
- hsa-let-7a-5p
- hsa-mir-126
- hsa-mir-130a
- hsa-mir-136
- hsa-mir-140
- hsa-mir-142
- hsa-mir-145
- hsa-mir-146a
- hsa-mir-155
- hsa-mir-15b
- hsa-mir-16-1
- hsa-mir-16-2
- hsa-mir-182
- hsa-mir-191
- hsa-mir-195
- hsa-mir-204
- hsa-mir-208b
- hsa-mir-20b
- hsa-mir-21
- hsa-mir-210
- hsa-mir-223
- hsa-mir-23a
- hsa-mir-29a
- hsa-mir-30b
- hsa-mir-328
- hsa-mir-34b
- hsa-mir-34c
- hsa-mir-383
- hsa-mir-411
- hsa-mir-486-1
- hsa-mir-494
- hsa-mir-519d
- hsa-mir-6838
